Phenotype: increased Harderian gland adenoma incidence
Species: Mus musculus
Database: Mouse Genome Informatics, Mammalian Phenotype annotations of single-gene genotypes
Description: greater than the expected number of a benign epithelial neoplasm with a glandular organization arising in the Harderian gland, occurring in a specific population in a given time period
Identifier: MP:0013538
Parent terms: is a increased adenoma incidence; is a increased Harderian gland tumor incidence

Genes whose perturbation gives this phenotype (4):
- Ing2 (inhibitor of growth family, member 2): Ing2<tm1.1Ccha>/Ing2<tm1.1Ccha> PMID:21124965
- Pinx1 (PIN2/TERF1 interacting, telomerase inhibitor 1): Pinx1<tm1.1Kplu>/Pinx1<+> PMID:21436583
- Brip1 (BRCA1 interacting protein C-terminal helicase 1): Brip1<Gt(RRI409)Byg>/Brip1<Gt(RRI409)Byg> PMID:26637282
- Tbrg1 (transforming growth factor beta regulated gene 1): Tbrg1<tm1a(KOMP)Wtsi>/Tbrg1<tm1a(KOMP)Wtsi> PMID:25393878
